# spastic ataxia

Organism: Xenopus laevis
Source: Alliance of Genome Resources disease annotations
Evidence codes: IEA electronic annotation

A hereditary ataxia that is characterized by early onset of cerebellar ataxia, pyramidal tract signs and peripheral neuropathy.

Associated genes (4):
- afg3l2.L (AFG3-like AAA ATPase 2 L homeolog): implicated via orthology, IEA based on AFG3L2 (Hsa)
- chp1.L (calcineurin-like EF-hand protein 1 L homeolog): implicated via orthology, IEA based on CHP1 (Hsa)
- chp1.S (calcineurin-like EF-hand protein 1 S homeolog): implicated via orthology, IEA based on CHP1 (Hsa)
- coq4.L (coenzyme Q4 L homeolog): implicated via orthology, IEA based on COQ4 (Hsa)

Further genes annotated to more specific terms (8):
- vamp1.L (vesicle associated membrane protein 1 L homeolog)
- kif1c.S (kinesin family member 1C S homeolog)
- mtpap.L (mitochondrial poly(A) polymerase L homeolog)
- vamp1.S (vesicle associated membrane protein 1 S homeolog)
- nkx6-2.S (NK6 homeobox 2 S homeolog)
- mars2.L (methionyl-tRNA synthetase 2, mitochondrial L homeolog)
- nkx6-2.L (NK6 homeobox 2 L homeolog)
- sacs.L (sacsin molecular chaperone L homeolog)

Identifier: DOID:0050952
Parent terms: is a hereditary ataxia; is a intellectual disability; is a optic atrophy; is a Spinocerebellar Ataxias; is a Muscle Spasticity
Child terms with annotated genes: spastic ataxia 1 (2); spastic ataxia 2 (1); spastic ataxia 3 (1); spastic ataxia 4 (1); spastic ataxia 5 (1); Charlevoix-Saguenay spastic ataxia (1); spastic ataxia 8 (2)
